Organism: Homo sapiens
Source: Alliance of Genome Resources disease annotations
Evidence codes: IAGP association of genotype and phenotype; IEA electronic annotation

Associated genes (1):
- FANCC: implicated, IAGP | implicated via orthology, IEA based on Fancc (Mmu)

Disease: Fanconi anemia complementation group C
A Fanconi anemia that has material basis in homozygous or compound heterozygous mutation in the FANCC gene on chromosome 9q22.
Identifier: DOID:0111087
Synonyms: FA3; FAC; FACC; FANCC; FANCONI ANEMIA, GROUP C; FANCONI PANCYTOPENIA, TYPE 3
Parent terms: is a autosomal recessive disease; is a Fanconi anemia
